activin A complex
Rattus norvegicus, Gene Ontology annotations

A nonsteroidal regulator, composed of two covalently linked inhibin beta-A subunits (sometimes known as activin beta-A or activin/inhibin beta-A).

Identifier: GO:0043509
Parent terms: is a activin complex
Aspect: cellular component
Evidence codes: IEA electronic annotation; ISO sequence orthology; ISS sequence or structural similarity

Genes annotated directly (1):
- Inhba (inhibin subunit beta A): part of, ISS; IEA; ISO
